Organism: Rattus norvegicus
Source: Gene Ontology annotations
Aspect: biological process
Evidence codes: ISO sequence orthology

Genes annotated directly (3):
- Cul3 (cullin 3): acts upstream of or within, ISO
- Esrrb (estrogen-related receptor beta): acts upstream of or within, ISO
- Nodal (nodal growth differentiation factor): acts upstream of or within, ISO

GO term: trophectodermal cellular morphogenesis
The morphogenesis of trophectoderm cells.
Identifier: GO:0001831
Synonyms: trophectoderm cellular morphogenesis
Parent terms: is a cell morphogenesis; is a embryonic morphogenesis; part of trophectodermal cell differentiation
